# Zic1 (zinc finger protein of the cerebellum 1) (part 1 of 2)

Organism: Mus musculus
Source: TFLink, small- and large-scale evidence

Targets (4535):
Plod1, Dlg3, Fam50a, Hecw2, Dysf, Zfp280c, Tjap1, Pabpc1, Tafa5, Ahsa1, Sf3a3, Hpf1, Zcchc4, Gtf3c6, Zfp280b, Ccdc69, Psmb5, Cox7c, Commd9, Diras1, Pigu, Dlgap3, Neil1, Apoo, Rb1,
Usp32, Decr2, Tusc2, Casz1, Fancd2, Ttc39a, Uevld, Chd7, Tex29, Kif20a, Atp6v0d1, Kri1, Rasal1, Tsc22d1, Plcl2, Fxyd1, Avil, Rundc3a, Sucla2, Anapc4, Anapc2, Tbcel, Cd59a, Ogfod2, Ilk,
Lrig3, Nrdc, Pitpnm3, Sec61g, Tmem67, Btbd3, Lrrc42, Fancb, Lrrc8d, Fance, Rps6ka5, Ighmbp2, Hsd17b12, Hltf, Nfatc2, Metrnl, Cenpb, Pofut2, Jagn1, Alpl, Parg, Adprs, Selenof, Gtf2i, Urod,
Ccdc6, Slc22a4, Qdpr, Ppp1r13l, Zfp606, Gpr146, Fitm2, Rpusd4, Erbb3, Fndc3b, Bbs10, Tmem39a, Rgs6, Rcc1, Tmem223, Zfp142, Zfp7, Hirip3, Ryk, Agpat1, Ppil1, Ly6g5b, Ttc39b, Dag1, Eif2b1,
Atpaf1, Sema3f, Acaca, Map3k12, Dnmt1, Znhit6, Tmem164, Atp8b2, Fam227b, Ska2, Ebf2, Rnf220, Prkaa1, Tenm2, Smim29, Atp7a, Lama1, Snrpd3, Gm10840, App, Mios, Nfasc, Ppp2cb, Polr3a, Tceal3,
Ivd, Pik3r4, Trip13, Prelid3a, Gm29394, Vta1, Tmem242, Nedd4, Zmat2, Banf1, Psma1, Stx8, Taf1a, Cndp2, Slc12a2, Heatr1, Uba52, Pgrmc2, Ercc6, Gpat3, Ido1, Slirp, Piga, Ogg1, Mbd2,
Klhl10, Ptpn12, Tfpt, Ints13, Chd1, Dnajc15, Plk1, Commd1, Erlin2, Bend3, Slc14a1, Dnajc12, Dcp2, Col13a1, Clasp2, Haspin, Rab3b, Stard4, Ccdc191, Noc2l, Ncbp3, Zfp385a, Cep41, Scap, Qtrt2,
Zim1, Gm10762, Pop5, Aox3, Slc25a32, Cabp2, Fam110b, Ube2r2, Cry1, Myl9, Slc25a35, Ppp1r8, Sik2, Atraid, Eif4g2, Med26, Sec61a2, Tbl1xr1, Rcor3, Gm20503, Dcph1, Ptms, Nop53, Rasa1, Zscan29,
Gatad2b, Plpp6, Diaph1, Fuz, Akr1e1, Mtnap1, Iqcb1, Ubac2, Ccdc86, Fgfr1op2, Cnih4, Glmp, Cux1, Dhx30, Gtf2ird2, Spice1, Mtarc2, Nyap2, Robo3, Ace, Arid3b, Pmm1, Rab4a, Mef2b, Kcnj10,
Txlna, Pipox, Zbtb35, Fbxo22, Mrto4, Sh3kbp1, Mgat5b, Tas1r1, Ndc1, Pphln1, Rhpn1, Atp1a1, Arfgap2, Pcnx4, Kcnb1, Rasd1, Zfp788, Rgs8, Ippk, Actn4, Dhdh, Marchf2, Ccdc9, Haghl, Mterf4,
Sass6, Cep63, Atf6, Ak1, Rnf166, Mrpl15, Scarb1, Tpk1, Snrpb2, Hpn, Cibar2, Dnajc3, Gemin8, P2rx3, Eno2, Myo18a, P2rx7, Sapcd2, Map4, Rasgef1c, Rgs2, Pym1, Nudt9, Ddx51, Abhd16a,
A730071L15Rik, Gpr137c, Dtl, Rrp36, Tvp23b, Zfyve9, Trmt61a, Morf4l2, Tmem35b, Tmem42, Lmo4, Ctnna3, Etv6, Iqank1, Mex3c, Specc1, Sf1, Dnmt3a, Spats2, Cwc22, Clp1, Kbtbd8, 2310009B15Rik, Gprin3, Exoc6,
Ulk2, Calm2, Tmem200c, Srpra, Rchy1, Cfap299, Mtx1, Hook1, Coil, Ccdc57, Rev1, Thoc1, Nfkb1, Acsl6, Cdca7l, Kiaa0100, Fam133b, Fam90a1b, Wsb1, Exosc9, Rapsn, Acad10, Mapk9, Ajuba, D3Ertd751e,
Slc18b1, Rhot2, Phf5a, Mknk1, Mybbp1a, 2700049A03Rik, Mtmr2, Myo5a, Sidt1, Grik5, Miga2, Vgll4, Prpf4, Thg1l, Nle1, Ankrd16, Mta3, Cdh2, Tmed7, Crybg2, Nbea, Med6, Bcas2, Pten, Stn1,
Cstf2t, Foxred1, Hsp90b1, Jarid2, Odf2, Rapgef2, Accs, Shmt1, Cmpk1, Cetn4, Uqcrh, Tbrg1, Ttc34, Dpp6, Stox1, Tmcc2, Mllt3, Pcgf1, Reps2, Gnl3, Thop1, Bcas3, Cdnf, Rnf139, Tmem184c,
Ddx24, Sri, Arhgap31, Gle1, Bckdk, Aktip, Clns1a, Ncoa4, Man1b1, Srl, Pnp, Tyrp1, Cfap251, Myo7a, Arl6, Csrnp2, Sh3bgr, Oxsm, Tab2, Abcd4, Gprc5b, Wdfy3, Mtmr7, Atg5, Rgp1,
Lca5, Pacsin3, Akap10, Pdzd11, Itprid2, Pfn1, Prdm5, Mad2l2, Palld, 4930444P10Rik, Sbno2, Pigb, Otud7b, Cdca5, Mcat, Nek3, Atp9a, Snrnp35, Slc35g1, Rbck1, Taf15, Gm17349, Psmd12, Abhd14a, Morn4,
Foxq1, Sbk1, Tango2, Zfp454, Hepacam2, Zfp709, Snca, Nup188, Hsf1, Pstk, Adgrl1, Arsa, Srrm2, Gm43738, Actr8, Cdpf1, Rnf14, Cdk11b, Timm8a1, Lamtor4, Cc2d1b, Ubr4, Jade3, Supt7l, Nubp1,
Afdn, Rmdn1, Ap1g1, Ddx46, Lsm14b, Usp1, Med4, Spats2l, Slc39a3, She, Asxl1, Cse1l, Pts, Gm27021, Trim26, Ndufaf3, Hspa8, Galnt18, Zdhhc2, Prdx3, Dhrs11, Etf1, Mamstr, Wdr31, Arhgef12,
Hrh1, Zbtb12, Tbc1d22b, Fgfr2, Fam241a, Otud6b, Fbxo48, Pcbd2, Map3k14, Nceh1, Alg10, Sema3g, Slc9a8, Atp6v1a, Lamtor1, Mia3, Pdpr, Cnst, Ascc3, Cog4, Zfand2b, Mllt11, Ctsd, Lrba, Miip,
Lrrc41, Zscan22, Gabrb1, Igfbp2, Rasl10a, Zfp61, Zfp948, Scn4b, Mboat1, Gstp1, Kif13b, Arrdc3, Pex16, Ap5z1, Cdc42bpa, Ptpn18, Ddx19b, Brpf3, Med14, P2rx5, Pdlim7, Csmd2, Apoe, Uimc1, Mrpl21,
Copa, Ctr9, St18, Nt5e, Gmeb1, Phf20, Gemin7, Cracd, Cln8, Sephs2, Azin2, Twnk, Htra2, Dnajc7, Atrn, Tsen2, Lbhd1, Birc6, Heatr5a, Pwwp2a, Rbm33, Camkv, Spryd7, Zbed4, Dync1li2,
Trrap, Acat3, Rrbp1, Perp, Rimbp2, Ak7, Mterf2, Wasf2, Wwp1, Bod1, Agbl2, Ric8b, Gla, Cracr2b, Recql4, Eif2b5, Cdk8, Gosr2, Aff4, Haus8, Farsb, Retreg2, Sec13, Mgll, Zbtb9,
Rcbtb1, Tmem14c, Elovl1, Smim26, Ifi30, Hsf2, Lsm10, Asnsd1, Osbp, Gatd1, Inka2, Yju2b, Polg2, Atg4c, Cul4b, Nfu1, Cenpt, Zfas1, Scyl3, Rab1a, Dyrk3, Grb2, Fbxw17, Mrps12, Rnmt,
Odr4, Lpcat3, Eif4a3, Dcp1a, Isy1, Copb2, Gatb, Dnaja1, Nob1, Foxm1, Gramd4, Psmb6, Fkbp3, Ndufaf5, Tmco6, Ccdc92, Hadhb, Wdr3, Dpy30, Tex15, Inka1, Siva1, Klc1, Rnf10, Exoc2,
Rabl2, Ppp1r14a, Gss, Ppm1f, Tfam, Prkca, Ip6k2, Xkr6, Syt12, Tfeb, Zfp110, Ccdc66, Plod3, Uba1, Rap1gap2, Larp7, Wnk2, Phax, Tmbim1, Brip1, Zcchc18, Wnt11, Zeb1, Rprd2, Eef1akmt2,
Cnih3, Hexim2, Ciao3, Mpp4, Tmem63b, Slc9a1, Polr2k, Nfib, Eif2b4, Vhl, Bri3bp, Hdx, Tecpr2, Ube2t, Eef1g, Parvb, Rab36, Gm42791, Cuedc1, Cdan1, Papss1, Mideas, Mat2b, Kdm8, Nr1h2,
Nudcd2, Ap4b1, Dnhd1, Adnp2, Naa12, Ctnnd1, Nudt17, Slc25a23, Scamp4, Zfp467, Nras, Snap23, Parm1, Tunar, Vat1l, Vps41, Xpo5, Efcab11, Kbtbd3, Exosc7, Haus6, Ezh1, Gpsm1, Meig1, Prmt9,
Ptprz1, Plin3, Tm2d3, Adat3, Slc25a30, Zic4, Eeig2, Tsnax, Ap3m1, Smim8, Pabpc5, Gm10699, Rnf222, Psmg3, Jmjd1c, Phip, Acot7, Fhod1, Polr3h, Cyp2d22, Epha6, Atp2b2, Gstt3, Syt16, Gm6658,
Septin11, Sumf2, Cacnb2, Rgs16, Bok, Ahdc1, Spag7, Snx17, Kdg4, Ccdc28a, Mmp28, Arhgap20, Crkl, Ccdc40, Esyt2, Tomm5, Crtam, Stum, Anks3, Gemin6, Fbxo9, Taf1c, Cdkn2a, Ado, Fanca,
Traf3ip2, Ptprm, Slc7a4, Ccdc63, Pex7, Slc22a17, Lpp, Akap9, Dnaaf1, Ttc13, Paxip1, Gemin2, Tatdn2, Cops7a, Myo1e, Grk6, Ptpn11, Sfxn4, Ostc, Brix1, Cldn1, Nacc2, Dlst, Dnajc18, Pepf,
Nectin3, Slc22a23, Ccna2, Zdhhc23, Mrps6, Zfp114, Armc8, Jak2, Klhdc10, Dst, Tmem167b, Casc3, Ciart, Sdhb, Lrrc56, Slc35a1, Chpf, Trappc10, Lsm4, Kcnc4, Spin1, Bcl7c, Mtln, Cdca3, Zzz3,
Apbb2, Map2k3, Ccnl1, Chuk, Cit, Sema6c, Snx7, Parp6, Agt, Spsb3, Tmem135, Poldip3, Smarcd1, Snx3, Trim32, Mtdh, Gpm6b, Zfp1003, Slc30a6, Panx2, Iqgap1, Gpr63, Tlcd5, Tbkbp1, Dpf2,
Pik3ip1, Cat, Lsm7, Mterf1a, Ascc2, Abhd6, Snx1, Lingo2, Rbm12b1, Tmem53, Nkiras2, Gpr27, Arl6ip4, Ncapg, Adamts14, Tia1, Slx4ip, Sebox, Cfap20dc, Phb1, Pes1, Lgi1, Zfp771, Lbr, Pitpna,
Sgf29, Aip, Rpl13, Cop1, Tet2, Slc20a1, Srd5a3, Luzp1, Tbc1d9, Eed, Nck1, Kdm5a, Dclre1b, Mief1, Srpk1, Irs1, Bmerb1, Sh3bp5, Trmt10a, Polr1c, Pfn4, Ankle1, Tbpl1, Vamp4, Rpn2,
Lrp8, Trmt10c, Ripor2, Polr1d, Kcnk9, Sertad4, Hnrnpll, Celf6, Mrpl43, Atad1, Hmox1, Mest, Dnali1, Slc2a13, Slc25a27, Serf2, Smad4, Klf11, Prpf3, Styk1, Usp9x, Raver2, Rgs19, Kctd20, Tsga10,
Sec24a, Chmp5, Zfp526, Tbc1d4, Per1, Mrpl14, Nr3c2, Rpl30, Mtor, Cep192, Dhx36, Supt20, Pgam5, Fundc2, Snx14, Zfp971, Snrpb, Ndufa5, Vstm2a, Kif3b, Rgs3, Orai3, Rpl11, Zfp386, Atpaf2,
Sanbr, Mtrr, Ppp1cb, Ndufaf2, Trmt112, Smarcd3, Cybc1, Gphr, Tsr3, Fem1b, F830045P16Rik, Dph5, Esf1, Pak4, Zfp385b, Zbtb24, Metap1, Itsn1, Mrps21, Akap7, Fam234a, Sdha, Casp2, Wdr26, Kcnab3,
Pacrg, Mdm4, Rilpl2, Clpp, Map3k5, Ubxn8, Rps27l, Maskbp3, Cyrib, Pold4, Slc39a6, Ppp5c, Ddx6, Nkapd1, Smim19, Nvl, Vps8, Otoa, Gan, Pcm1, Nol9, Shisa9, Rtn1, Tbc1d5, Pgs1,
Nadk, Gna12, Dand5, Mkks, Hsdl1, Nckap1, Arvcf, Ckap5, Nrxn1, Slc37a3, Klf4, Mbnl1, Zfp407, Stard7, Galns, Syngr1, Il17rd, Tbc1d13, Ank2, Exd1, Mapkap1, Cep70, D930048N14Rik, Plaat3, Prdx5,
Med12, Eif4e, Ttc19, Trmu, Cramp1, Ak4, Prkg2, Repin1, Slc25a15, Mttp, Clu, Rb1cc1, Cstb, Zfp148, Mospd2, Shc4, Prkag2, Tspyl2, Slc12a4, Ythdf1, Sat1, Slpi, Zfp994, Polr2m, Nop58,
Afap1l2, Sphk2, Zdhhc3, Odad3, Chchd6, Zfp438, Ctu1, Ptges, Smim10l1, Chac2, Trim59, Phf21a, Gcfc2, Mrtfb, Tssc4, Slc1a3, Zfp512b, Prmt3, Phf7, Sub1, Zfp553, Prpf18, Dusp10, Asb15, Zmym4,
Atic, Dpcd, Ninj2, Macrod2, Chpt1, Usp4, Prc1, Arrdc4, Mrps31, Raf1, Zfp551, Vwa2, Ablim1, Kctd12, Kremen1, Bcl2l11, Taf12, Cc2d2a, Mto1, Trmo, Mkx, Fdx1, Nop2, C1rl, Gpr45,
Nme2, Gm20696, Tex14, Skic3, Uxs1, Zfp691, Atxn2l, Sypl1, Ift81, Babam2, Tars1, Klhl13, Rasgrp2, Ebf4, Ndufaf1, Arhgap22, Nt5c1a, Gm16253, Steap1, Ggnbp1, Mybl2, Dpy19l3, Zfp276, Ago3, Zfp68,
Kat14, Slc61a1, Mcoln1, Rbm42, Brca2, Psmd8, Dido1, Pomgnt1, Ube2e3, Lrrcc1, Znfx1, Scmh1, Tinf2, Ttc41, Acot9, Tarbp2, Usp37, Actr3, Zfp612, Agtpbp1, Cdk6, Smpdl3b, Rmi1, Upf1, Ppid,
Krtcap3, Bbs1, Tpra1, Mllt10, Ninj1, Tspan2, Chst10, D430041D05Rik, Grip1, Brd7, Eef1d, Vdac2, Xpo4, Scrt1, Runx1t1, Frrs1l, Pacs1, Ankrd35, Kpna3, Irf3, Nsrp1, Them4, Usp36, Amdhd2, Zfp748,
Zbtb18, Coa8, Gorasp2, Rad51ap2, Hspa4l, Lsm14a, Arl4c, Psmc3ip, Letm2, Mettl4, Unc13d, Lnx1, Nfs1, Ubxn11, Septin2, Rps8, Dcun1d3, Erlin1, Tprg1l, Pkn3, Luc7l, Cdc50a, Peak1, Dnajc6, Gfap,
Myd88, Tmem184b, Eef2k, Wdr37, Ndufv2, Ccdc12, Tmod2, Sez6l2, Gm28043, Zdhhc24, Riok2, Ccdc28b, Zbtb41, Efcab7, Nhlrc3, Nfatc3, Bicd1, Bod1l, Rpap1, Adprm, Abhd2, Ankrd50, Micos13, Cspg5, Depdc7,
Ak6, Smad2, Snapc3, Rexo1, Mrps35, Rpf2, Nop9, Pdp1, Arl3, Ywhab, Myom2, Hpgd, Crtc2, Atg16l2, Setbp1, Dnttip1, Dnajc16, Amot, Poli, Twsg1, Nxph3, Ghitm, Tnpo3, BC034090, Sumo1,
Tbc1d1, Tsg101, Bzw1, Rpe, Tbr1, Mrpl27, Tmprss7, Rnf113a1, Rsbn1l, Sumo3, Gkap1, Cox10, Timm10b, Fastkd2, Ctnnb1, Pih1d2, Zswim7, Slco3a1, Pdik1l, Pold3, B4galt7, Stx2, Ppil3, Puf60, Polr3d,
Fam216b, Cdt1, Pus3, Dcaf11, Gdap2, Pitpnc1, Tdp2, Ncan, Akr1a1, Bacc1, Zdhhc8, Dydc1, Sparcl1, Slit3, Kif14, Rnf182, Tigar, Dok6, Ckmt1, Acat1, Lmf1, Saxo6, Tmem50b, Camkmt, Rad52,
Det1, Fnip1, Rpl36a, Tcf25, Psd3, Tbl2, Rab5c, Ndufb7, H1f3, Abl1, Reep2, Cfap44, Vps33b, Polr3k, Wdr59, Trit1, Sp3, Ralb, Rpl10a, Lsm1, Fis1, Kctd10, Bambi, Sec24b, Dnajc1,
Cdc45, Dhcr24, Dhx9, Dcc, Arhgef18, Syne1, Fkbp15, Gm7008, Rpl22, Elp6, Trim68, Rint1, Armc1, Rrp9, Pcca, Ube2c, Otulin, Ints1, Dsel, Rfc1, Gorab, Mospd1, Unc13b, Gdap1l1, Pdha1,
Aldh18a1, Cul7, Gga3, Cbr3, Tada1, Tyro3, Pafah1b1, Prr14l, Azi2, Nubpl, Ssbp3, Il6st, Zfp629, Maml1, Kcnj4, Ubxn6, Cbll1, Smad6, Sec11c, Podxl, Lrfn5, Chmp4b, Nup43, Smad7, Fdft1,
Trim39, Plppr4, Mprip, Tyw5, Gtf2h3, Cops5, Disp3, Ranbp9, Zbtb37, Psmb4, Atp7b, Daam2, Psd2, Lamtor2, Bag5, Slc22a21, Eif4e3, Ndufv1, Zfp763, Zfp457, Ndrg4, Zfp65, Kmt5a, Nif3l1, H2ac18,
Sik1, M6pr, Smu1, Timp3, Pvr, Snapin, Ano10, Poglut2, E2f8, Nmd3, Thbs3, Brap, Sdad1, Tbc1d14, Mapre3, Zfp708, Ints7, Klc3, Ptpn21, Ferry3, Bltp3a, Mrps2, B3galnt1, Ankrd26, Cdc25c,
Btbd2, Rims3, Atp13a2, Mad2l1, Pmvk, Scaf8, Dstn, Bpnt1, Ndufs5, Tmem267, Epb41, Spata2, Tes, Rab2b, Slc9d1, Tm9sf4, Ube4b, Npr2, Emc8, Vipr1, Has2, Atosa, Ccdc13, Ddhd1, Fbxl14,
Wrap53, Gdi1, Adamts10, Slc13a1, Edem2, Pld2, Dcaf15, Tzmp1, Racgap1, Flot1, Ctbp2, Thap12, Ubqln4, Zfp316, L3mbtl1, Tfdp1, Defb42, Nabp2, Alg11, Pemt, Rcn2, Cln6, Yaf2, Atp2b4, Fstl5,
Zfp593, Sncaip, Stc2, Gpx4, Kat6b, Kntc1, Tesk2, Rpa1, Rfc4, Ppp1r21, Carf, Polr2j, Amotl2, Frs2, Mrnip, Ap2b1, Zc3hc1, Col16a1, Rcan2, Pex3, Zfp672, Zfp607b, Antkmt, Tax1bp1, Psmd2,
Brca1, Vipas39, Plekhg1, Nrip3, Dpf1, Uqcrc2, Mfsd1, Fam193b, Bag1, Tdo2, Cpt2, Mlh3, Aprt, Pyroxd1, Odad4, Rpl23, Nr4a3, Ift56, Zfp850, Tsen15, BC025920, Rexo2, Hdlbp, Rbpjl, Coa5,
Nme3, G0s2, Wscd2, Cyb561d2, Diablo, Dus2, Fnbp1, Pabpn1, Mmaa, Arcn1, Cul9, Dnajb2, Nat9, Cep162, Serinc5, Hdgfl3, Lrfn1, Kcnq5, Cog2, Chst3, Add1, Zbtb21, Atoh7, Cct3, Ugcg,
Trgv7, Fndc5, Acvr1, Slc43a2, Ttll13, Ciao2a, Zfp395, Cryzl1, Rsph3a, Ttc22, Nucleolin, Neurod6, Pik3cd, Pinx1, Ttc7, Kalrn, Nudt3, Ufm1, Ang, Zfp429, Nudt19, Fhit, Arfip2, Osbpl9, Sars1,
Sema3e, Lhfpl7, Mob1a, Men1, Pcdh15, Fkbp5, Sec16b, Nmbr, Rbl2, Igtp, Neb, Gfm1, Tex10, Slc15a4, Fam120a, Impdh1, Snrnp70, Snx19, Msantd1, Lasp1, Nalf2, Rab30, Ccn5, Ajm1, Fbxo5,
Zpbp2, Ehd2, Cdk14, Rab3gap1, Fanci, Ccdc30, Clcn7, Itm2b, Wdr81, Fcho1, Mrpl3, Triap1, Doc2b, Phkb, Prdm4, Tsen54, Trnt1, Lhx1, Dlg1, Zfp422, Secisbp2l, Tmem161a, Prkaca, Zswim6, Ginm1,
Tm9sf1, Nanp, Taf4, Rprd1b, Stx16, Rragd, Nr1h3, Tmem198, Draxin, Dnaaf19, Glcci1, Itpr3, Eif3d, Slc29a4, Saal1, N4bp2l1, Heg1, Ywhah, Yif1b, Rtca, Krr1, Prdx6, Tomm20, Elmod1, Gid8,
Terf2, Arhgef4, Ipo4, Capn10, Swsap1, Ythdc1, Mrpl13, Chfr, Slc12a5, Magt1, Cnbd2, Zfp619, Ptp4a1, Ireb2, Rexo4, Ube3b, Tamm41, Arid4a, Strip1, Adar, Haus4, Adss1, Rad1, Zfp759, Cd2ap,
Spag4, Lgals3bp, Pid1, Msh2, Sash1, Cep68, Areg, Zgrf1, Btbd8, Cnnm2, Ano4, Rcan1, Gclm, Celsr3, Hspd1, Abhd17c, Armcx4, BB014433, Lpin2, Mpped2, Dlgap4, Trim72, Pou3f3, Rbm19, Gfm2,
Dennd4b, Sir2l1, Ripk1, Map2, Pcp4, Pcdhga10, Aig1, Sh2d3c, Suz12, Pias3, Spryd4, Rbm43, Trpc4ap, Trio, Slc4a2, Pard3, Grpel2, Hira, Rnf170, Nectin2, Fam221b, Ankrd13c, Tlk1, Eva1c, Ccdc47,
Rnf215, Kdm1a, Coro2a, Cnppd1, Arv1, Gspt2, Rbm3, Col19a1, Pdzd9, Vrk1, Oplah, Ddx25, Rab8b, Tlnrd1, Pcyt1a, Idi1, Glra3, Alkbh3, Nr2c1, Ppard, Gk5, Trp53inp2, Rsrc2, Tmem201, Nr2c2,
Shroom3, Arid3c, Gipc1, Eif4g3, Ccna1, Hmox2, Rps23, Arfip1, Srrt, Iqck, Wif1, Abca8b, Atp1b3, Dpp8, Tbc1d2, Ambra1, Coq9, Surf6, Gpr137, Gsto1, Fam193a, Rnf13, Cops7b, Ezh2, Actr3b,
Edar, Hs2st1, Tbc1d8, Slk, Foxred2, Abhd3, Mid1ip1, Crk, Ccdc181, Necap1, Sema6d, Rps6ka1, Cpsf2, Usp5, Tmem185b, Atr, Polh, Arb2a, Tgfbrap1, Zfat, Zfp846, Kmt2b, Aptx, Lrrc57, Scn2a,
Gfus, Zup1, Ppp2r5b, Pdgfa, Med29, Gm49342, Aup1, Pgk1, Akip1, Cisd1, Polr2e, Mkrn2, Ddx39a, Crb3, Gipc2, Tbl3, Zfp942, Acot12, Sar1b, Grik3, Celf2, Plcb4, Gnl1, Snip1, Rln1,
Cox20, Mrpl20, Dap3, Slain2, Kcnk13, Bap1, Cyp4x1, Trim13, Stxbp1, Iba57, Casd1, Drc1, Mff, Gpsm2, Dnal1, Xkr8, Ppm1a, Ccser2, Ift38, Pdgfra, Maged2, Pxdn, Bcat2, Tbc1d31, Uhrf2,
Dnmt3b, Axin2, Wdr86, Limk2, Tigd3, Ccdc192, Gm10190, Fgf1, Stk10, Itgb3, Decr1, Adrm1, Mon1b, Syf2, Abat, Rnf227, Tsku, Mterf1b, Polk, Sav1, Podn, Bola2, Rad51, Nxf1, 4930555F03Rik,
Lin37, Spock1, Noxo1, Wnt5b, Ptch2, Synj2, Csnk1g2, Myg1, Acin1, Zc3h12a, Elovl2, Cbln3, Nifk, Rcc2, Hsd3b7, Desi1, Il17b, Dnah6, Kcnd2, Hscb, Trp53, Usp13, Sos2, Atg4b, St6galnac2,
Llgl1, Arhgef37, Gcn1, Ubxn2b, Atp5mj, Megf10, Nr1d1, Pdp2, Pkig, Ccdc85b, Taf10, Acacb, 2310061I04Rik, Pcdhac1, Prkdc, Gphn, Tmem62, Lsamp, Atg9a, Mnat1, Rnf6, Ptpdc1, Dhps, Adgrl3, Plcd4,
Alg14, Sstr2, Ankrd40, Ifrd1, Hpcal4, Il1r2, Igsf9, Nae1, Lgr6, Cltc, Pusl1, Zc3h6, Slx9, Eif2b2, Ulk3, Gjd2, Eef1akmt1, Nphp4, Pde11a, Cfap57, Fahd1, Rara, Gm15446, Nans, Pak3,
Dcaf10, Rps6, Mettl17, Rassf8, Nrep, Neil2, Birc2, Cenpv, Dnai1, Wdr7, Rpl37a, St3gal3, Slco4a1, Glyr1, Vmp1, Ino80e, Huwe1, Esrrg, Stxbp2, Ino80d, Nsg2, Far1, Pdzd2, Cenpf, Myh10,
Cdc42se1, Kif6, 4933427D14Rik, Slc40a1, 4933406P04Rik, Lrrc4c, Bbs12, Serpini1, Bnip3, Rtl8c, Pold2, Gak, Rnf8, Usp20, Gpx7, Spata6l, Pctp, Etl4, Surf4, Pcsk2, Tgfbi, Mrps17, Ciao2b, Gfer, Rassf2,
Elac1, Ctu2, Icmt, Gucy1a2, Usp39, Ssrp1, Zkscan8, 2010315B03Rik, Elp5, Efemp2, Ncor2, 2410002F23Rik, Pcmt1, Prpf40a, Klhl28, Tef, Glb1l2, Klf16, Ctdnep1, Sh3gl3, Zmym1, C1galt1, Bcar3, Hpcal1, Urgcp,
Gm20390, Pkd2l2, Smyd4, Nbr1, Ift25, Hcfc2, Calu, Trip4, Vps18, Rerg, Cibar1, Cplane1, Ap4e1, Fam117a, Tmem219, Cdc16, Nrros, Cgn, Capn15, Iars1, Supt4a, Noc4l, Sema4f, Luc7l3, Timm22,
Rasl10b, Sacs, Mark1, Gm28047, Alkbh7, Slc30a5, Cdk13, Rorb, Mcm3ap, Trpm4, Rhoj, Eif3g, Khdrbs3, Patz1, Pierce2, Thsd4, Kansl1, Sclt1, Ankmy2, Hdac10, Rmnd5a, Csf1, Tmem163, Hps5, Tpr,
Cggbp1, Ppp1cc, Fndc4, Rab14, Hsd17b8, Lman1, Gm10549, Trdmt1, Kiaa0895, Taf9, Stmn1, Ccnj, Trim62, Arel1, Pde4b, Pdia3, Clpb, Slc35a2, Prelid1, Prr33, Ubb, Prdx1, Chmp6, Tox4, Ppp1r12b,
Gjc1, Pex1, Supv3l1, Misfa, Gpatch2l, Kctd6, Mark2, Rnf44, Pfn2, Prss36, Ccdc34, Csgalnact2, Tpmt, Prps1, Samd13, Crlf3, Sms, Bend7, Rab7, Flad1, Ankzf1, Atp13a3, Fbl, Mageb3, Plekha6,
Polr2g, Amotl1, Myadml2, Brd8, Pik3cb, Clk1, Rida, Gabrb3, Nadk2, Gsg1l2, Pmpcb, Stox2, Akr1b8, Mpzl1, Tmc7, Map2k2, Map2k6, Usp25, Xrcc6, Wdr33, Rps20, Dcaf6, Gls2, Ldlrad3, Il6,
Slc12a8, Rtf1, Bcl2l12, 1500011B03Rik, Trpm5, Zfp383, Ei24, Il1rap, Zfp729a, Ttc21b, Bivm, Kcnip1, Zfp266, Ncoa1, Lsm2, Nkain1, Msc, Chrdl2, Mapk8, Usp21, Elf2, Endov, Asxl3, Rilpl1, Nsmce1,
Ggact, Tpm1, Bad, Sort1, Atp5po, Ssna1, Emid1, Plpp5, Hcn1, Sp1, Rgs9, Fhl2, Hint3, Bag4, Tubgcp4, Dis3l, Med8, Gnb1, Sez6, Ebpl, Gdap1, Zfp105, Kif9, Usp30, Prmt7,
Slitrk2, Nt5dc1, Rnf111, Pcif1, Upf3b, Guk1, Brd4, Dctn1, Hs3st5, Nhlh2, Bcl2l1, Fan1, Amigo3, Rusc2, Igsf3, Itgb3bp, Osbpl10, Nars2, Ndufs6, Uaca, Ulk1, Emc4, Gtf3c4, Creg1, Wdr45,
Rmnd1, Rfc3, Rsbn1, Appbp2, Ino80, Lrp4, Abcg4, Atp2b1, Nme4, Ier3ip1, Slc25a13, Alg1, Slc4a1ap, Rnf103, Slc60a2a, Akt1s1, Cand1, Trim37, Med21, Mtg1, Itpripl1, Mrpl53, Nfe2l1, Emg1, Mapk14,
Mtbp, Picalm, Tctn1, Baz1b, Spata20, Clptm1l, Dab2ip, Letmd1, Ndc80, Kbtbd12, Baz2b, Disc1, Paqr3, Dtnb, Vdac3, Tor1b, Zkscan3, AU040320, Mettl8, Kcnk12, Ehmt1, Cd276, Rhpn2, Mpv17l2, Sphk1,
Calm1, Slc33a1, Lrrc8a, Frs3, Gbf1, Ccz1, Kcnt1, Hyal3, Tmem185a, Sptb, Pfas, Il10ra, Gnai2, Eme1, Palb2, Mia2, Ap1ar, Snx11, Eme2, Psma3, Smg1, Fam185a, Timm21, Pnrc1, Slc41a2
